Organism: Homo sapiens
Source: Rat Genome Database disease ontology annotations
Evidence codes: IAGP association of genotype and phenotype

Genes annotated directly (1):
- ACD (ACD shelterin complex subunit and telomerase recruitment factor): IAGP from ClinVar; IAGP from OMIM; IAGP from ClinVar PMID:16199547; 6 more

Disease: autosomal dominant dyskeratosis congenita 6
A dyskeratosis congenita that has material basis in an autosomal dominant mutation of ACD on chromosome 16q22.1.
Identifier: DOID:0070023
Synonyms: ACD-RELATED SHORT TELOMERE SYNDROME; DKCA6
Parent terms: is a Autosomal Dominant Dyskeratosis Congenita
